ASPRV1
Homo sapiens, Harmonizome dataset Pathway Commons Protein-Protein Interactions

aspartic peptidase, retroviral-like 1.  (NCBI Entrez Gene Database, 151516)

Link: http://www.ncbi.nlm.nih.gov/gene/151516
Set type: interacting protein
Association: protein-protein associations from low-throughput or high-throughput protein-protein interaction data
Measurement: association by data aggregation

Genes (58):
- AHCYL1 (adenosylhomocysteinase like 1)
- AHCYL2 (adenosylhomocysteinase like 2)
- ALB (albumin)
- ATG7 (autophagy related 7)
- CALML3 (calmodulin like 3)
- CALML5 (calmodulin like 5)
- CAND1 (cullin associated and neddylation dissociated 1)
- CDSN (corneodesmosin)
- COPG1 (coat protein complex I subunit gamma 1)
- CUL2 (cullin 2)
- DCAF1 (DDB1 and CUL4 associated factor 1)
- DNAJB6 (DnaJ heat shock protein family (Hsp40) member B6)
- DSC1 (desmocollin 1)
- ERCC1 (ERCC excision repair 1, endonuclease non-catalytic subunit)
- ERCC4 (ERCC excision repair 4, endonuclease catalytic subunit)
- F7 (coagulation factor VII)
- FABP5 (fatty acid binding protein 5)
- FLG (filaggrin)
- HP (haptoglobin)
- HSPB1 (heat shock protein family B (small) member 1)
- IGHA1 (immunoglobulin heavy constant alpha 1)
- IGHM (immunoglobulin heavy constant mu)
- IGKV1-5 (immunoglobulin kappa variable 1-5)
- IGLC1 (immunoglobulin lambda constant 1)
- IPO7 (importin 7)
- KEAP1 (kelch like ECH associated protein 1)
- KPNA1 (karyopherin subunit alpha 1)
- KPNA3 (karyopherin subunit alpha 3)
- KPNA4 (karyopherin subunit alpha 4)
- KRT4 (keratin 4)
- MAGED1 (MAGE family member D1)
- MKLN1 (muskelin 1)
- MSH2 (mutS homolog 2)
- MYH11 (myosin heavy chain 11)
- MYO1C (myosin IC)
- NCAPD3 (non-SMC condensin II complex subunit D3)
- NUP153 (nucleoporin 153)
- NUP50 (nucleoporin 50)
- PGAM5 (PGAM family member 5, mitochondrial serine/threonine protein phosphatase)
- PPP2R3A (protein phosphatase 2 regulatory subunit B''alpha)
- PRKCI (protein kinase C iota)
- RANBP9 (RAN binding protein 9)
- RANGAP1 (Ran GTPase activating protein 1)
- S100A8 (S100 calcium binding protein A8)
- SERPINA1 (serpin family A member 1)
- SERPINB4 (serpin family B member 4)
- SERPINB5 (serpin family B member 5)
- SLC25A13 (solute carrier family 25 member 13)
- SLX4 (SLX4 structure-specific endonuclease subunit)
- SLX4IP (SLX4 interacting protein)
- SQSTM1 (sequestosome 1)
- TF (transferrin)
- TGM3 (transglutaminase 3)
- TIMM44 (translocase of inner mitochondrial membrane 44)
- UBE2O (ubiquitin conjugating enzyme E2 O)
- UBR5 (ubiquitin protein ligase E3 component n-recognin 5)
- UCHL5 (ubiquitin C-terminal hydrolase L5)
- ZYX (zyxin)
